Transcription factor: HNF1B (HNF1 homeobox B)
Species: Homo sapiens
Database: ChEA3, Enrichr query co-occurrence library
Content: the 300 genes that most often appear with the factor in gene lists submitted for enrichment analysis

Co-occurring genes (297):
FOXA2, TINAGL1, HNF4A, FOXA1, PTP4A3, SOX9, GATA4, GATA6, FOS, AURKB, HOOK2, RUNX1, BHLHE40, EGR1, FOXQ1, ELF3, NCOA3, HOOK1, VSIG2, ATF3, KRT8, KRT18, SGK3, MECOM, FZR1,
CXCL10, DLEC1, EHF, DSP, CDX2, GATA3, KRT19, PPARG, GRB7, PXDN, TMPRSS2, EPAS1, PROM1, ATP1B1, NR5A2, NR2F2, RBM47, TBX3, SOX17, ID2, GATD3, JUN, PAX8, CELSR1, PBX1,
DPP4, HNF1A, CTSH, CCND1, SGK1, EDN1, IQGAP2, PRDM1, KLF4, MYB, ANPEP, PAX6, CPNE1, KLF5, PRSS8, PDGFRA, LRIG1, GATA2, FGFR3, DUSP6, HHAT, HHEX, FGFR2, EFNA2, CLDN3,
NFIA, MEIS1, CA2, GDF15, LAD1, FOSL2, GPRC5C, ONECUT2, MYO5B, ANK1, TSPAN8, LHX1, CCN1, LGALS3, MYC, LGALS12, LAMC2, TCF7L2, MRTFA, LOXL2, PITX2, TNS1, CXXC1, SMAD3, EPCAM,
CCN2, CLDN7, SOAT2, VDR, FOXC1, SLC4A4, ETS1, CLIC6, CDKN1A, MLF2, FGFR1, DDR2, MET, TFCP2L1, WT1, CEBPA, ADGRG1, KRT7, LEF1, PDZK1IP1, SEMA6A, WWC1, MEIS2, BTG2, THRB,
LRP2, ST14, DDIT4, IGFBP3, PPP1R1B, CADPS2, IRF8, CLDN4, NR4A2, DHRS3, PCDHB16, OCLN, COL4A1, TTR, IHH, ESRP1, TBX2, CYP1B1, BMP2, ICAM1, RNF128, SOX4, NDRG1, GADD45B, FN1,
EFNA1, CITED2, EGR2, GRHL2, FGFR4, ANXA4, IRF1, POLR2D, MAFB, MGLL, DUSP12, PROX1, NAV2, COL4A2, CADM1, COL18A1, TGFBI, BCL6, CFTR, HOXA5, NR2F1, BMP4, NR1H4, ADAMTS1, PLPPR3,
ERBB3, OSER1, LPAR1, GLIS3, NFIB, IRF6, CPA4, FOXC2, CA4, COL1A1, RGS2, PRNP, PRKCSH, DPYSL2, FOXO3, IGF1, HABP2, NR4A1, SPINT1, ARHGEF16, ABCC3, ABCD1, PIGR, RAP1GAP, CXCL12,
FOXA3, HMGCS2, HKDC1, PAX2, NFATC2, ABCA1, SLC34A2, SCNN1A, ZFHX3, MPZL2, ZFP36L1, TFAP2A, STAT1, SLC27A2, CDH6, AHNAK, NELL2, CCND2, IGFBP4, HOXB5, GHR, FANCA, EPS8L2, MELTF, TGIF1,
MYOF, CTDSP2, BCL11A, MSX2, DSC3, CXCR4, SLC40A1, MAF, SMAD6, VEGFA, DUSP5, SDC4, RIPK4, THBS1, TGM2, NR3C2, TIMP3, CCL2, ETV4, CD74, ANKRD1, PMEPA1, JAG1, FLT1, TEAD1,
PCDH1, SLC1A1, ESRRG, SLC39A8, CGN, GJB1, EGFR, C1QTNF1, ETS2, C3, DNPEP, TGFB2, SERPINB8, ID3, SOX6, HPGD, CD44, FLNB, ID1, MNX1, TNFAIP3, EGLN3, F2RL1, GFI1, GSN,
CAMK2N1, NFIX, ANK3, ITM2C, PTH1R, KLF6, JUNB, RARA, CD82, KCNQ1, ADM, SOCS3, FZD9, DDAH1, FOXP1, ONECUT1, ENC1, ENPP2, SLC44A3, PLPP3, CHEK2, TGFBR2
